increased diameter of tibia
Mus musculus, Mouse Genome Informatics, Mammalian Phenotype annotations of single-gene genotypes

increased width of the cross-sectional distance that extends from one lateral edge of the tibia, through its center and to the opposite lateral edge

Identifier: MP:0008162
Synonyms: increased outer diameter of tibia; increased periosteal diameter of tibia; thick tibia
Parent terms: is a abnormal tibia morphology; is a increased diameter of long bones

Genes whose perturbation gives this phenotype (7):
- Cd44 (CD44 antigen): Cd44<tm1Hbg>/Cd44<tm1Hbg> PMID:15619667
- Col2a1 (collagen, type II, alpha 1): Col2a1<mc13>/Col2a1<mc13> PMID:25541700
- Ctsk (cathepsin K): Ctsk<tm1Ypl>/Ctsk<tm1Ypl> PMID:17210673
- Cxxc5 (CXXC finger 5): Cxxc5<tm1Kych>/Cxxc5<tm1Kych> PMID:25633194
- Fgf9 (fibroblast growth factor 9): Fgf9<Eks>/Fgf9<Eks> PMID:12140681
- Socs2 (suppressor of cytokine signaling 2): Socs2<tm1Vem>/Socs2<tm1Vem> PMID:18803233
- Tnfsf11 (tumor necrosis factor (ligand) superfamily, member 11): Tnfsf11<tm1Ywc>/Tnfsf11<tm1Ywc> PMID:10984520
